Organism: Homo sapiens
Source: miEAA, NPInter precursor

microRNAs (1):
- hsa-mir-191

microRNA set: NONHSAG001478
